Organism: Homo sapiens
Source: Enrichr library GeDiPNet 2023
Set type: genes associated with a disease
Resource: http://gedipnet.bicnirrh.res.in/

Genes (19):
DES, AKT1, MYOT, PYROXD1, CRYAB, KLHL40, LDB3, MATR3, KY, BAG3, PTEN, TTN, CFL2, ACTA1, DNAJB6, FLNC, EPHB1, FHL1, TTR

Gene set: Myofibrillar Myopathy
